microRNA set: transcription factor TFIIH holo complex (GO:0005675)
Species: Homo sapiens
Database: miEAA, GO Annotations indirect mature

microRNAs (188):
hsa-miR-4309, hsa-miR-6829-3p, hsa-miR-7703, hsa-miR-6823-5p, hsa-miR-6747-3p, hsa-miR-4469, hsa-miR-770-5p, hsa-miR-3159, hsa-miR-4324, hsa-miR-378a-5p, hsa-miR-548h-5p, hsa-miR-6759-3p, hsa-miR-6814-5p, hsa-miR-544b, hsa-miR-19b-1-5p, hsa-miR-4534, hsa-miR-5011-5p, hsa-miR-548ad-5p, hsa-miR-548au-5p, hsa-miR-5697, hsa-miR-507, hsa-miR-520d-3p, hsa-miR-520b-3p, hsa-miR-7151-3p, hsa-miR-3977,
hsa-miR-520a-3p, hsa-miR-4757-5p, hsa-miR-30a-5p, hsa-miR-6506-5p, hsa-miR-8082, hsa-miR-6514-5p, hsa-miR-511-3p, hsa-miR-100-5p, hsa-miR-4294, hsa-miR-548bb-5p, hsa-miR-548ap-5p, hsa-miR-4770, hsa-miR-372-3p, hsa-miR-223-5p, hsa-miR-4643, hsa-miR-302a-3p, hsa-miR-519d-3p, hsa-miR-6867-5p, hsa-miR-6807-5p, hsa-miR-548c-5p, hsa-miR-4325, hsa-miR-4716-5p, hsa-miR-3199, hsa-miR-548ae-5p, hsa-miR-520g-3p,
hsa-miR-98-5p, hsa-miR-186-3p, hsa-miR-1289, hsa-miR-8054, hsa-miR-122-5p, hsa-miR-302e, hsa-miR-4707-3p, hsa-miR-423-3p, hsa-miR-4438, hsa-miR-93-5p, hsa-miR-664b-3p, hsa-miR-302d-3p, hsa-miR-99a-5p, hsa-miR-197-3p, hsa-miR-1200, hsa-miR-5580-3p, hsa-miR-6504-3p, hsa-miR-548l, hsa-miR-2052, hsa-miR-512-3p, hsa-miR-548w, hsa-miR-16-5p, hsa-miR-365a-5p, hsa-miR-199a-3p, hsa-miR-20a-5p,
hsa-miR-8055, hsa-miR-6791-3p, hsa-miR-4673, hsa-miR-6778-3p, hsa-miR-664a-3p, hsa-miR-19a-5p, hsa-miR-150-5p, hsa-miR-1234-3p, hsa-miR-520c-3p, hsa-miR-484, hsa-miR-660-3p, hsa-miR-579-3p, hsa-miR-17-5p, hsa-miR-6867-3p, hsa-miR-2276-5p, hsa-miR-4760-3p, hsa-miR-4307, hsa-miR-1913, hsa-miR-342-3p, hsa-miR-1250-3p, hsa-miR-19b-2-5p, hsa-miR-302c-3p, hsa-miR-4695-3p, hsa-miR-4279, hsa-miR-129-5p,
hsa-miR-891b, hsa-miR-106b-5p, hsa-miR-559, hsa-miR-548ak, hsa-miR-1226-3p, hsa-miR-4685-3p, hsa-miR-186-5p, hsa-miR-324-3p, hsa-miR-1301-3p, hsa-miR-520e-3p, hsa-miR-411-5p, hsa-miR-153-5p, hsa-miR-132-3p, hsa-miR-122-3p, hsa-miR-5589-5p, hsa-miR-562, hsa-miR-26b-5p, hsa-miR-7107-5p, hsa-miR-548as-5p, hsa-miR-548i, hsa-miR-1976, hsa-miR-33a-5p, hsa-miR-574-5p, hsa-miR-5696, hsa-miR-551b-5p,
hsa-miR-20b-5p, hsa-miR-4495, hsa-miR-548ar-5p, hsa-miR-143-3p, hsa-miR-526b-3p, hsa-miR-4524a-3p, hsa-miR-548a-5p, hsa-miR-548o-5p, hsa-miR-106a-5p, hsa-miR-5680, hsa-miR-548k, hsa-miR-92b-3p, hsa-miR-4708-5p, hsa-miR-548aq-5p, hsa-miR-548d-5p, hsa-miR-8052, hsa-miR-6744-3p, hsa-miR-190a-3p, hsa-miR-4789-3p, hsa-miR-548j-5p, hsa-miR-302b-3p, hsa-miR-520h, hsa-miR-215-5p, hsa-miR-548ab, hsa-miR-365b-5p,
hsa-miR-4722-3p, hsa-miR-1285-5p, hsa-miR-548ay-5p, hsa-miR-3198, hsa-miR-6869-5p, hsa-miR-466, hsa-miR-1-3p, hsa-miR-619-5p, hsa-miR-548av-5p, hsa-miR-548am-5p, hsa-miR-548y, hsa-miR-3680-3p, hsa-miR-34a-5p, hsa-miR-493-5p, hsa-miR-450b-5p, hsa-miR-18a-3p, hsa-miR-6727-3p, hsa-miR-4287, hsa-miR-6088, hsa-miR-24-3p, hsa-miR-1277-5p, hsa-miR-4524b-3p, hsa-miR-6832-5p, hsa-miR-192-5p, hsa-miR-4445-5p,
hsa-miR-4731-5p, hsa-miR-373-3p, hsa-miR-557, hsa-miR-6892-3p, hsa-miR-4645-5p, hsa-miR-15a-5p, hsa-miR-29c-3p, hsa-miR-7113-3p, hsa-miR-642a-5p, hsa-miR-548b-5p, hsa-miR-5089-5p, hsa-miR-508-5p, hsa-miR-6878-3p
